# calcium, potassium:sodium antiporter activity

Organism: Xenopus tropicalis
Source: Gene Ontology annotations
Aspect: molecular function
Evidence codes: IBA biological aspect of ancestor; IEA electronic annotation

Enables the transfer of a solute or solutes from one side of a membrane to the other according to the reaction: Ca2+(in) + K+(in) + Na+(out) = Ca2+(out) + K+(out) + Na+(in).

Genes annotated directly (2):
- slc24a3 (solute carrier family 24 (sodium/potassium/calcium exchanger), member 3): enables, IEA
- slc24a4 (solute carrier family 24 member 4): enables, IEA; IBA

Genes annotated directly: enables, IBA (4):
inhbc, slc24a2, slc24a5, slc24a1

Identifier: GO:0008273
Parent terms: is a calcium:sodium antiporter activity; is a solute:potassium antiporter activity
